positive regulation of G2/M transition of mitotic cell cycle
Drosophila melanogaster, Gene Ontology annotations

Any signaling pathway that activates or increases the activity of a cell cycle cyclin-dependent protein kinase to modulate the switch from G2 phase to M phase of the mitotic cell cycle.

Identifier: GO:0010971
Synonyms: positive regulation of mitotic entry
Parent terms: is a regulation of G2/M transition of mitotic cell cycle; is a positive regulation of mitotic cell cycle phase transition; is a positive regulation of cell cycle G2/M phase transition
Regulates: positively regulates G2/M transition of mitotic cell cycle
Aspect: biological process
Evidence codes: IBA biological aspect of ancestor; IMP mutant phenotype

Genes annotated directly (4):
- Abi (Abelson interacting protein): involved in, IMP PMID:29543534
- Myb (Myb oncogene-like): acts upstream of, IMP PMID:11847115
- stg (string): involved in, IBA
- twe (twine): involved in, IBA
